Relations of Homo sapiens NPTX2 in MSigDB transcription factor motif sets, through Pathway Commons

NPTX2 has its expression controlled by ALX1; ATF2; ESRRA; FOXJ2; FOXM1; FOXO4; GABPA; GABPB2; NFIL3; NR1H4; PITX2; POU2F1; POU3F2; RXRA; RXRB; SF1; SOX5; TCF3; TEF; TRAF4.